microRNA set: MGAT4A
Species: Homo sapiens
Database: miEAA, NPInter mature

microRNAs (83):
hsa-miR-1-3p, hsa-miR-101-3p, hsa-miR-103a-2-5p, hsa-miR-107, hsa-miR-124-3p, hsa-miR-1271-3p, hsa-miR-1278, hsa-miR-129-5p, hsa-miR-1297, hsa-miR-139-3p, hsa-miR-142-3p, hsa-miR-144-3p, hsa-miR-148a-3p, hsa-miR-148b-3p, hsa-miR-152-3p, hsa-miR-15a-3p, hsa-miR-15b-3p, hsa-miR-16-1-3p, hsa-miR-186-3p, hsa-miR-194-3p, hsa-miR-195-3p, hsa-miR-196a-3p, hsa-miR-196b-3p, hsa-miR-200a-3p, hsa-miR-200b-3p,
hsa-miR-203a-3p, hsa-miR-205-3p, hsa-miR-206, hsa-miR-216b-5p, hsa-miR-221-3p, hsa-miR-222-3p, hsa-miR-224-5p, hsa-miR-24-2-5p, hsa-miR-26a-2-3p, hsa-miR-26b-3p, hsa-miR-29a-3p, hsa-miR-29b-1-5p, hsa-miR-29b-2-5p, hsa-miR-29c-3p, hsa-miR-302c-3p, hsa-miR-3065-3p, hsa-miR-30c-1-3p, hsa-miR-30c-2-3p, hsa-miR-3123, hsa-miR-3138, hsa-miR-3145-3p, hsa-miR-323a-3p, hsa-miR-335-3p, hsa-miR-34a-3p, hsa-miR-34c-3p,
hsa-miR-421, hsa-miR-424-3p, hsa-miR-4255, hsa-miR-4458, hsa-miR-449a, hsa-miR-449b-3p, hsa-miR-4500, hsa-miR-466, hsa-miR-488-3p, hsa-miR-493-5p, hsa-miR-495-3p, hsa-miR-496, hsa-miR-497-3p, hsa-miR-503-5p, hsa-miR-506-3p, hsa-miR-511-5p, hsa-miR-545-3p, hsa-miR-548l, hsa-miR-548n, hsa-miR-582-3p, hsa-miR-589-3p, hsa-miR-590-3p, hsa-miR-600, hsa-miR-607, hsa-miR-613,
hsa-miR-646, hsa-miR-6838-5p, hsa-miR-7-2-3p, hsa-miR-887-3p, hsa-miR-935, hsa-miR-944, hsa-miR-96-5p, hsa-miR-98-5p
